GO term: positive regulation of sprouting angiogenesis
Species: Gallus gallus
Database: Gene Ontology annotations
Description: Any process that activates or increases the frequency, rate or extent of sprouting angiogenesis.
Identifier: GO:1903672
Synonyms: up regulation of sprouting angiogenesis; up-regulation of sprouting angiogenesis; upregulation of sprouting angiogenesis
Parent terms: is a positive regulation of angiogenesis; is a regulation of sprouting angiogenesis
Regulates: positively regulates sprouting angiogenesis
Aspect: biological process
Evidence codes: IEA electronic annotation

Genes annotated directly: involved in, IEA (13):
- A0A8V0YHD2
- A0A8V0ZI40
- CLIC3 (chloride intracellular channel 3)
- DLL1 (delta like canonical Notch ligand 1)
- DSG2 (desmoglein 2)
- IL10 (interleukin 10)
- JAK1 (Janus kinase 1)
- JCAD (junctional cadherin 5 associated)
- JMJD8 (jumonji domain containing 8)
- PKLR (pyruvate kinase, liver and RBC)
- S100A1 (S100 calcium binding protein A1)
- TGM2 (transglutaminase 2)
- TNN (tenascin N)
